GO term: Tapasin-ERp57 complex
Species: Macaca mulatta
Database: Gene Ontology annotations
Description: Subunit of the MHC class I peptide loading complex (GO:0042824) (=PLC) involved in the assembly of the heavy-chain-beta2-microglobulin dimers of the MHC class I molecules that fold with eight to ten residue peptides in the endoplasmic reticulum. Required for the inhibition of the reduction of the disulfide bonds of the heavy chains and the assembly and stabilization of the PLC, suggesting it may play a structural rather than a catalytic role.
Identifier: GO:0061779
Parent terms: is a membrane protein complex; is a endoplasmic reticulum protein-containing complex; part of MHC class I peptide loading complex
Aspect: cellular component
Evidence codes: IEA electronic annotation

Genes annotated directly (1):
- TAPBP (TAP binding protein): part of, IEA
